Disease: AGAT deficiency
Species: Xenopus laevis
Database: Alliance of Genome Resources disease annotations
Description: An amino acid metabolic disorder that has material basis in a mutation in the GATM gene resulting in deficiency of arginine:glycine amidinotransferase which then limits creatine synthesis.
Identifier: DOID:0050712
Synonyms: arginine:glycine amidinotransferase deficiency; CCDS3; cerebral creatine deficiency syndrome 3; creatine deficiency syndrome due to AGAT deficiency; GATM deficiency; L-Arginine:Glycine Aminidotransferase Deficiency
Parent terms: is a autosomal recessive disease; is a cerebral creatine deficiency syndrome; is a intellectual disability; is a Developmental Disabilities; is a speech disorder
Evidence codes: IEA electronic annotation

Associated genes (2):
- gatm.L (glycine amidinotransferase (L-arginine:glycine amidinotransferase) L homeolog): implicated via orthology, IEA based on GATM (Hsa)
- gatm.S (glycine amidinotransferase (L-arginine:glycine amidinotransferase) S homeolog): implicated via orthology, IEA based on GATM (Hsa)
